Organism: Saccharomyces cerevisiae S288C
Source: Alliance of Genome Resources disease annotations
Evidence codes: IEA electronic annotation

Associated genes (1):
- ERG7 (lanosterol synthase ERG7): implicated via orthology, IEA based on LSS (Hsa)

Disease: alopecia-mental retardation syndrome 4
An alopecia-mental retardation syndrome that has material basis in homozygous or compound heterozygous mutation in the LSS gene on chromosome 21q22.
Identifier: DOID:0080950
Synonyms: alopecia-intellectual disability syndrome 4; APMR4
Parent terms: is a autosomal recessive disease; is a alopecia-mental retardation syndrome
